Set: oculocutaneous albinism
Species: Homo sapiens
Database: Harmonizome dataset DISEASES Text-mining Gene-Disease Association Evidence Scores
Description: An autosomal recessive disease characterized by abnormal pigmentation of the skin, hair and eyes. (Human Disease Ontology, DOID_0050632)
Set type: disease
Association: gene-disease associations from automated text-mining of biomedical literature
Measurement: association by text-mining

Genes (77):
- OCA2 (OCA2 melanosomal transmembrane protein)
- TYR (tyrosinase)
- SLC45A2 (solute carrier family 45 member 2)
- TYRP1 (tyrosinase related protein 1)
- HPS1 (HPS1 biogenesis of lysosomal organelles complex 3 subunit 1)
- HPS3 (HPS3 biogenesis of lysosomal organelles complex 2 subunit 1)
- AP3B1 (adaptor related protein complex 3 subunit beta 1)
- HPS4 (HPS4 biogenesis of lysosomal organelles complex 3 subunit 2)
- SLC24A5 (solute carrier family 24 member 5)
- LYST (lysosomal trafficking regulator)
- HPS5 (HPS5 biogenesis of lysosomal organelles complex 2 subunit 2)
- HPS6 (HPS6 biogenesis of lysosomal organelles complex 2 subunit 3)
- RAB38 (RAB38, member RAS oncogene family)
- BLOC1S3 (biogenesis of lysosomal organelles complex 1 subunit 3)
- LRMDA (leucine rich melanocyte differentiation associated)
- MC1R (melanocortin 1 receptor)
- GPR143 (G protein-coupled receptor 143)
- DCT (dopachrome tautomerase)
- PMEL (premelanosome protein)
- SLC24A4 (solute carrier family 24 member 4)
- RBSN (rabenosyn, RAB effector)
- RAB27A (RAB27A, member RAS oncogene family)
- BLOC1S6 (biogenesis of lysosomal organelles complex 1 subunit 6)
- MLPH (melanophilin)
- CANX (calnexin)
- MYO5A (myosin VA)
- CD63 (CD63 molecule)
- C6 (complement C6)
- RPN2 (ribophorin II)
- ZBTB14 (zinc finger and BTB domain containing 14)
- G6PC3 (glucose-6-phosphatase catalytic subunit 3)
- ASIP (agouti signaling protein)
- APPL1 (adaptor protein, phosphotyrosine interacting with PH domain and leucine zipper 1)
- HERC2 (HECT and RLD domain containing E3 ubiquitin protein ligase 2)
- KIFBP (kinesin family binding protein)
- MITF (melanocyte inducing transcription factor)
- BLOC1S4 (biogenesis of lysosomal organelles complex 1 subunit 4)
- TMPRSS11D (transmembrane serine protease 11D)
- VPS11 (VPS11 core subunit of CORVET and HOPS complexes)
- LAMP1 (lysosome associated membrane protein 1)
- MLANA (melan-A)
- GABRA5 (gamma-aminobutyric acid type A receptor subunit alpha5)
- ZIC1 (Zic family zinc finger 1)
- NR2F1 (nuclear receptor subfamily 2 group F member 1)
- PAX3 (paired box 3)
- CLEC11A (C-type lectin domain containing 11A)
- CALR (calreticulin)
- SFTPB (surfactant protein B)
- TRPM1 (transient receptor potential cation channel subfamily M member 1)
- PTCH2 (patched 2)
- LAPTM4B (lysosomal protein transmembrane 4 beta)
- SCRT1 (scratch family transcriptional repressor 1)
- INSC (INSC spindle orientation adaptor protein)
- PGD (phosphogluconate dehydrogenase)
- NR2F2 (nuclear receptor subfamily 2 group F member 2)
- PPP1R15A (protein phosphatase 1 regulatory subunit 15A)
- GJA8 (gap junction protein alpha 8)
- ACP1 (acid phosphatase 1)
- GPT (glutamic--pyruvic transaminase)
- CRYBB2 (crystallin beta B2)
- CYS1 (cystin 1)
- SAR1A (secretion associated Ras related GTPase 1A)
- RAP2B (RAP2B, member of RAS oncogene family)
- RAB1B (RAB1B, member RAS oncogene family)
- GPNMB (glycoprotein nmb)
- EDNRB (endothelin receptor type B)
- ARF3 (ARF GTPase 3)
- PRF1 (perforin 1)
- PAX6 (paired box 6)
- HBD (hemoglobin subunit delta)
- CTSC (cathepsin C)
- FES (FES proto-oncogene, tyrosine kinase)
- ATP7A (ATPase copper transporting alpha)
- PTER (phosphotriesterase related)
- DTNBP1 (dystrobrevin binding protein 1)
- UBE3A (ubiquitin protein ligase E3A)
- CLEC2A (C-type lectin domain family 2 member A)
